# Glycosphingolipid biosynthesis - globo series

Organism: Homo sapiens
Source: miEAA, miRPathDB KEGG mature

microRNAs (1):
hsa-miR-3922-3p
